Organism: Mus musculus
Source: miEAA, NPInter mature

microRNAs (20):
- mmu-miR-105
- mmu-miR-15a-3p
- mmu-miR-15b-3p
- mmu-miR-16-1-3p
- mmu-miR-1907
- mmu-miR-195a-5p
- mmu-miR-200a-3p
- mmu-miR-200b-3p
- mmu-miR-290a-3p
- mmu-miR-292a-3p
- mmu-miR-322-3p
- mmu-miR-466d-3p
- mmu-miR-466f-3p
- mmu-miR-466h-5p
- mmu-miR-466j
- mmu-miR-466k
- mmu-miR-467a-3p
- mmu-miR-497a-5p
- mmu-miR-599
- mmu-miR-692

microRNA set: 9530068E07Rik
